Relations of Homo sapiens GSTT4 in MSigDB transcription factor motif sets, through Pathway Commons

GSTT4 has its expression controlled by MYOD1; NHLH1; STAT5A; STAT6.